Compound: (5-phenylfuran-2-yl)methanamine
Species: Homo sapiens
Database: Probes & Drugs

Targets (7):
- CYP2A6 (cytochrome P450 family 2 subfamily A member 6): biochemical pActivity 6.07
- CYP2B6 (cytochrome P450 family 2 subfamily B member 6): biochemical pActivity 5.42
- CYP2C19 (cytochrome P450 family 2 subfamily C member 19): biochemical pActivity 4.39
- CYP2C9 (cytochrome P450 family 2 subfamily C member 9): biochemical pActivity 6.05
- CYP2D6 (cytochrome P450 family 2 subfamily D member 6 (gene/pseudogene)): biochemical pActivity 4.83
- CYP2E1 (cytochrome P450 family 2 subfamily E member 1): biochemical pActivity 6.1
- CYP3A4 (cytochrome P450 family 3 subfamily A member 4): biochemical pActivity 4.2
